GO0016442 rna induced silencing complex
Mus musculus, miEAA, miRWalk GO mature

microRNAs (5):
mmu-let-7b-5p, mmu-miR-136-5p, mmu-miR-181a-5p, mmu-miR-541-5p, mmu-miR-7b-5p
